GO term: plasma membrane acetate transport
Species: Pseudomonas aeruginosa PAO1
Database: Gene Ontology annotations
Description: The directed movement of acetate across a plasma membrane.
Identifier: GO:0006847
Parent terms: is a acetate transmembrane transport
Aspect: biological process
Evidence codes: IBA biological aspect of ancestor

Genes annotated directly (1):
- PA3234 (acetate permease): involved in, IBA
